# vch2 neuron

Organism: Drosophila melanogaster
Source: Alliance of Genome Resources curated wild-type expression

Sensory neuron that innervates the monoscolopidial chordotonal organ vch2 of the ventral cluster in a larval segment.

Genes expressed here (2):
- iav (inactive): (third instar larval stage, in situ reporter) PMID:24204935
- nompC (no mechanoreceptor potential C): (third instar larval stage, in situ reporter) PMID:24204935

Further genes annotated to more specific terms (2):
fd3F Root

Identifier: FBbt:00007256
Parent terms: is a vch neuron
Child terms with annotated genes: abdominal vch2 neuron (4)
